# Thin Ventricular Wall (MP:0000280)

Organism: Mus musculus
Source: Enrichr library KOMP2 Mouse Phenotypes 2022
Set type: genes associated with a phenotype
Resource: https://www.mousephenotype.org/

Genes (21):
Abhd3, Acsm1, Adtrp, Ankle2, Blvrb, Ccdc83, Cimap1b, Eif4h, Emc10, Esr2, Fbxo22, Hilpda, Ints6l, Pfkfb2, Phf21b, Prex2, Prxl2a, Rbm11, Trim37, Vav2, Zmym6
